GO term: peptide butyryltransferase activity
Species: Rattus norvegicus
Database: Gene Ontology annotations
Description: Catalysis of the reaction: butyryl-CoA + lysine in peptide = CoA + N-butyryl-lysine-peptide.
Identifier: GO:0140065
Parent terms: is a acyltransferase activity, transferring groups other than amino-acyl groups
Child terms with annotated genes: histone butyryltransferase activity (1)
Aspect: molecular function
Evidence codes: ISO sequence orthology; ISS sequence or structural similarity

Genes annotated directly (2):
- Ep300 (EP300 lysine acetyltransferase): enables, ISO
- Kat5 (lysine acetyltransferase 5): enables, ISS; ISO
